microRNA set: regulation of cell differentiation
Species: Homo sapiens
Database: miEAA, miRPathDB GO Biological process mature

microRNAs (121):
- hsa-let-7a-3p
- hsa-let-7b-3p
- hsa-let-7f-1-3p
- hsa-miR-1-3p
- hsa-miR-101-3p
- hsa-miR-106a-5p
- hsa-miR-106b-5p
- hsa-miR-1181
- hsa-miR-124-3p
- hsa-miR-125a-5p
- hsa-miR-125b-5p
- hsa-miR-126-3p
- hsa-miR-128-1-5p
- hsa-miR-128-2-5p
- hsa-miR-128-3p
- hsa-miR-130a-3p
- hsa-miR-130b-3p
- hsa-miR-132-3p
- hsa-miR-133a-3p
- hsa-miR-133b
- hsa-miR-135a-5p
- hsa-miR-135b-5p
- hsa-miR-138-5p
- hsa-miR-140-5p
- hsa-miR-141-3p
- hsa-miR-143-3p
- hsa-miR-144-3p
- hsa-miR-145-5p
- hsa-miR-146a-5p
- hsa-miR-148a-3p
- hsa-miR-148b-3p
- hsa-miR-152-3p
- hsa-miR-153-3p
- hsa-miR-155-5p
- hsa-miR-17-5p
- hsa-miR-181a-5p
- hsa-miR-181b-5p
- hsa-miR-181c-5p
- hsa-miR-182-5p
- hsa-miR-184
- hsa-miR-185-5p
- hsa-miR-18a-5p
- hsa-miR-193a-3p
- hsa-miR-196b-5p
- hsa-miR-198
- hsa-miR-199a-3p
- hsa-miR-199a-5p
- hsa-miR-19a-3p
- hsa-miR-19b-3p
- hsa-miR-200a-3p
- hsa-miR-200a-5p
- hsa-miR-200b-3p
- hsa-miR-200c-3p
- hsa-miR-203a-3p
- hsa-miR-204-5p
- hsa-miR-205-5p
- hsa-miR-206
- hsa-miR-20a-5p
- hsa-miR-21-5p
- hsa-miR-210-3p
- hsa-miR-214-3p
- hsa-miR-218-5p
- hsa-miR-22-3p
- hsa-miR-221-3p
- hsa-miR-223-3p
- hsa-miR-224-5p
- hsa-miR-27a-3p
- hsa-miR-27b-3p
- hsa-miR-29a-3p
- hsa-miR-29b-1-5p
- hsa-miR-29b-3p
- hsa-miR-29c-3p
- hsa-miR-300
- hsa-miR-302a-5p
- hsa-miR-30a-3p
- hsa-miR-30c-5p
- hsa-miR-320c
- hsa-miR-339-3p
- hsa-miR-33b-5p
- hsa-miR-34a-5p
- hsa-miR-34c-5p
- hsa-miR-376c-3p
- hsa-miR-378a-3p
- hsa-miR-381-3p
- hsa-miR-424-5p
- hsa-miR-429
- hsa-miR-4467
- hsa-miR-448
- hsa-miR-449a
- hsa-miR-451a
- hsa-miR-452-5p
- hsa-miR-4700-5p
- hsa-miR-4720-3p
- hsa-miR-4750-3p
- hsa-miR-4804-3p
- hsa-miR-486-3p
- hsa-miR-487b-3p
- hsa-miR-497-5p
- hsa-miR-518c-3p
- hsa-miR-519c-3p
- hsa-miR-543
- hsa-miR-5689
- hsa-miR-574-3p
- hsa-miR-604
- hsa-miR-6132
- hsa-miR-624-3p
- hsa-miR-630
- hsa-miR-6716-3p
- hsa-miR-6814-3p
- hsa-miR-6836-5p
- hsa-miR-6872-5p
- hsa-miR-744-5p
- hsa-miR-8089
- hsa-miR-8485
- hsa-miR-892b
- hsa-miR-9-3p
- hsa-miR-9-5p
- hsa-miR-92a-2-5p
- hsa-miR-93-5p
- hsa-miR-96-5p
- hsa-miR-98-3p
